Organism: Homo sapiens
Source: Harmonizome dataset GO Biological Process Annotations 2025
Set type: biological process
Association: gene-biological process associations from curated gene annotations
Measurement: association by literature curation

Genes (33):
- AIFM2 (AIF family member 2, ferroptosis suppressor)
- ATG3 (autophagy related 3)
- ATP2A1 (ATPase sarcoplasmic/endoplasmic reticulum Ca2+ transporting 1)
- BAD (BCL2 associated agonist of cell death)
- BAK1 (BCL2 antagonist/killer 1)
- BAX (BCL2 associated X, apoptosis regulator)
- BBC3 (BCL2 binding component 3)
- BCL2 (BCL2 apoptosis regulator)
- BCL2A1 (BCL2 related protein A1)
- BCL2L1 (BCL2 like 1)
- BCL2L10 (BCL2 like 10)
- BCL2L2 (BCL2 like 2)
- BID (BH3 interacting domain death agonist)
- BIK (BCL2 interacting killer)
- BNIP3 (BCL2 interacting protein 3)
- BOK (BCL2 family apoptosis regulator BOK)
- CAMK2A (calcium/calmodulin dependent protein kinase II alpha)
- CCAR2 (cell cycle and apoptosis regulator 2)
- CLU (clusterin)
- DNM1L (dynamin 1L)
- ERBB4 (erb-b2 receptor tyrosine kinase 4)
- FZD9 (frizzled class receptor 9)
- GGCT (gamma-glutamylcyclotransferase)
- HOOK2 (hook microtubule tethering protein 2)
- HSPD1 (heat shock protein family D (Hsp60) member 1)
- IFIT2 (interferon induced protein with tetratricopeptide repeats 2)
- MCL1 (MCL1 apoptosis regulator, BCL2 family member)
- NAIF1 (nuclear apoptosis inducing factor 1)
- REXO2 (RNA exonuclease 2)
- SOD2 (superoxide dismutase 2)
- THEM4 (thioesterase superfamily member 4)
- TIMM50 (translocase of inner mitochondrial membrane 50)
- VPS35 (VPS35 retromer complex component)

Gene set: apoptotic mitochondrial changes
The morphological and physiological alterations undergone by mitochondria during apoptosis. (Gene Ontology, GO_0008637)
Link: http://amigo.geneontology.org/amigo/term/GO:0008637
